# ENMD-981693

Organism: Homo sapiens
Source: DGIdb

Targets (19):
- AURKA (aurora kinase A): inhibitor; ChEMBL
- BLK (BLK proto-oncogene, Src family tyrosine kinase): inhibitor; ChEMBL
- FGFR1 (fibroblast growth factor receptor 1): inhibitor; ChEMBL
- FGFR2 (fibroblast growth factor receptor 2): inhibitor; ChEMBL
- FGFR3 (fibroblast growth factor receptor 3): inhibitor; ChEMBL
- FGFR4 (fibroblast growth factor receptor 4): inhibitor; ChEMBL
- FGR (FGR proto-oncogene, Src family tyrosine kinase): inhibitor; ChEMBL
- FLT3 (fms related receptor tyrosine kinase 3): inhibitor; ChEMBL
- FRK (fyn related Src family tyrosine kinase): inhibitor; ChEMBL
- FYN (FYN proto-oncogene, Src family tyrosine kinase): inhibitor; ChEMBL
- HCK (HCK proto-oncogene, Src family tyrosine kinase): inhibitor; ChEMBL
- KDR (kinase insert domain receptor): inhibitor; ChEMBL
- LCK (LCK proto-oncogene, Src family tyrosine kinase): inhibitor; ChEMBL
- LYN (LYN proto-oncogene, Src family tyrosine kinase): inhibitor; ChEMBL
- PDGFRA (platelet derived growth factor receptor alpha): inhibitor; ChEMBL
- PDGFRB (platelet derived growth factor receptor beta): inhibitor; ChEMBL
- SRC (SRC proto-oncogene, non-receptor tyrosine kinase): inhibitor; ChEMBL
- SRMS (src-related kinase lacking C-terminal regulatory tyrosine and N-terminal myristylation sites): inhibitor; ChEMBL
- YES1 (YES proto-oncogene 1, Src family tyrosine kinase): inhibitor; ChEMBL
